# Breast_Yang08_840genes

Organism: Homo sapiens
Source: GeneSigDB
Tissue: Breast
Study organism: Human
Platform: Agilent_HumanGenome
Source paper: PMID 18794102, TableS11

Supplementary Table 1. The genes in the significant GO categories which have more genes differentially expressed among the phenotype classes than expected by chance consist of the following genes (sorted by p-values)

Genes (347):
LCP2, PEX6, U6, MCM6, TRIO, PDPK1, VEGFC, ROR1, RNF19A, MSR1, ABCC8, CASP8, ROBO1, EMILIN2, RP13-371D18.2, MYH3, SHC1, CRIPTO3, HOOK3, ABCA6, ABCC11, TUBGCP2, CCN2, CKLF-CMTM1, WNT6,
ABCA5, TTF2, KIT, ATP6V1E2, NOTCH4, AMFR, EGFL7, LAMA4, ATP5ME, MCM3, BAIAP2, COL6A1, CDC16, C6, DNAJA2, ERBB3, MGP, CLNS1A, DDX43, COL1A1, KIF11, AC010746.4, COL17A1, VHL, RAD51,
EVL, MPST, DOCK2, EIF4A1, TNFRSF12A, ATP5PF, GNA13, MLF1, HOOK2, CSF1R, DDX39A, CXCL10, CD9, ATP5PD, LAMC2, CLIC2, ATP5MC3, TGFBR3, SLC16A3, RANBP9, ATP6V1H, C1QTNF6, NID2, ATP10A, SMARCA5,
FBLN2, COMP, VPS4B, PRLR, GLRB, CASP4, LAMC1, ABCC5, COL4A5, SSPN, COL8A2, SERPINF1, RPS6KA5, PRC1, LAD1, GRB10, SEMA3B, CETN3, ATP5F1C, DNAJA1, CD8A, MPZL1, MMP12, NEDD9, CCT8,
DNAJB4, ABCA3, ATP6V0D2, VCP, DDX5, DDX3X, PECAM1, ABCC3, C1QTNF3, CASP1, MYO5A, SPINT2, MAP7, MYLIP, JAK2, ABCB10, ATG9A, PTPRN2, LAMA3, TTK, ANXA1, PTPRC, HOOK1, SEC63, SLC4A11,
PLCE1, CSPG4, MAPT, MID1, RP11-676M6.1, COL9A3, F11R, GRB2, C1QA, SLC4A3, SAA2, ABCC2, AC073271.1, PTPRK, ABCA1, CCL3, LUM, NEK2, ITGB2, SLC16A5, REPS2, DMD, RECQL4, ATP5MC1, ADRB2,
ATP1A1, PF4, DOK1, ERBB2, CTHRC1, EPHA4, DNAJB11, SLC20A2, KNTC1, RANP1, COL8A1, BGN, SHC3, ATP6V1B2, DHX57, CKLF, ACTR3, ATP8A1, CASP7, SNTB2, ATP1A3, PTPRZ1, ATP2C1, DRC4, ATP1A2,
BUB1, COL16A1, JAG1, SLC12A7, CXCR5, PTPRE, SDCBP, CENPF, PIK3R3, PDGFRA, ATP5F1E, DHX40, FXYD3, TUFT1, NCK1, COL18A1, COL12A1, MAP4, DNAJB6, CASP6, ACVR1, ATP1B3, MIR93, FGFR1, SNTB1,
TEK, NEO1, ABCB6, MYO6, EGFR, COL6A3, SNORA67, COL11A1, RP11-145D11.2, SLIT2, COL13A1, SPP1, COL3A1, CXCR3, SERPINB5, SPON2, COL6A2, ADGRE5, COL10A1, DNAJC1, PTPRB, COL5A2, COL4A2, AFG3L1P, PCM1,
COL5A1, PILRB, FEZ1, CETN2, C5, SGCB, TXN, CCL5, DDX49, EDN2, EPHA3, CCR6, CCL4, AKAP9, ATP5MG, COLEC12, DNAJA4, TST, CX3CL1, ATP6V1C1, IGF1, LSP1, CLIC6, ATP6V0C, ATP1B1,
FMOD, AP3S1, OCA2, MTSS1, COL2A1, CEP41, BMI1, RECQL, ANOS1, EMILIN1, RUVBL2, SLC16A7, FNTA, MFAP4, ATP5F1D, LIMK1, NRTN, FLNA, VDAC2, SPARC, PTPRF, PTN, ABCA12, MCM8, HIPK2,
LAMB1, ABCA4, MSN, PPP4R2, COL4A1, ATP6V1E1, CHI3L1, OPHN1, NRP1, CAV3, COL1A2, RP11-388B24.3, CLIC4, RYR1, ATP6V1B1, ATP2A3, RTN4, C1QB, THBS1, COL15A1, ATP2B1, COLEC11, THBS4, MARCO, CLIC3,
SORBS1, EPHB4, STAT3, VNN2, GAK, SOCS2, MCM4, DDX52, APOE, NUMA1, TFPI2, FXYD1, C7, F2R, DDR1, TOMM40, DNAJC9, SLC4A8, EPHB3, CASP5, ADRA2A, MATN3, TRIM14, ABCA8, LAMA2,
DBN1, LAMB3, VDAC3, FGFR3, DNALI1, FN1, SELL, PLAUR, CASP10, SNORD14E, EPS8, RAD50, SGCE, KPTN, CAPZA2, PSMC4, BRCA1, PLPP1, TAP1, IL20, TGFB1, PDGFRB
